# lysophospholipase C activity

Organism: Sus scrofa
Source: Gene Ontology annotations
Aspect: molecular function
Evidence codes: IEA electronic annotation

Hydrolysis of a lysoglycerophospholipid at the first phosphodiester bond between the phosphate and glycerol.

Genes annotated directly (1):
- GDPD2 (glycerophosphodiester phosphodiesterase domain containing 2): enables, IEA

Identifier: GO:0140324
Parent terms: is a C-type glycerophospholipase activity
